Organism: Homo sapiens
Source: Harmonizome dataset HMDB Metabolites of Enzymes
Set type: metabolite
Association: protein-metabolite associations by manual literature curation
Measurement: association by literature curation

Genes (34):
APOA1, APOA4, APOA5, APOB, APOC3, APOE, CD36, CEL, CES1, CETP, CPT1A, CPT1B, CPT2, DGAT1, DGAT2, LIPA, LIPC, LIPE, LIPF, LIPG, LPL, MGLL, MOGAT1, MOGAT2, MOGAT3,
MTTP, P4HB, PLB1, PNLIP, PNLIPRP1, PNLIPRP2, PNPLA3, PNPLA4, SLC27A1

Set: TG(20:4(8Z,11Z,14Z,17Z)/24:1(15Z)/o-18:0)
Link: http://www.hmdb.ca/metabolites/HMDB55610
